Organism: Salmonella enterica Typhimurium LT2
Source: iModulonDB, dataset core
Method: independent component analysis of an RNA expression compendium
Expression variance explained: 2.83%

Member genes:
- ymdA (STM1146): putative periplasmic protein
- flgA (STM1173): flagellar biosynthesis protein [Cell motility]
- flgB (STM1174): flagellar biosynthesis protein [Cell motility]
- flgC (STM1175): flagellar biosynthesis protein [Cell motility]
- flgD (STM1176): flagellar biosynthesis protein [Cell motility]
- flgE (STM1177): hook protein [Cell motility]
- flgF (STM1178): flagellar biosynthesis protein [Cell motility]
- flgG (STM1179): flagellar biosynthesis protein [Cell motility]
- flgH (STM1180): flagellar biosynthesis protein [Cell motility]
- flgI (STM1181): putative flagella basal body protein [Cell motility]
- flgJ (STM1182): flagellar biosynthesis protein [Cell motility]
- srfA (STM1593): ssrAB activated gene [Function unknown]
- srfB (STM1594): ssrAB activated gene [Function unknown]
- srfC (STM1595): ssrAB activated gene [Function unknown]
- flhE (STM1912): flagellar protein [Cell motility]
- flhA (STM1913): flagellar biosynthesis protein [Cell motility]
- flhB (STM1914): putative part of export apparatus for flagellar proteins [Cell motility]
- STM1934: putative outer membrane lipoprotein [Cell wall/membrane/envelope biogenesis]
- fliZ (STM1955): putative regulator of FliA [Cell motility]
- fliA (STM1956): sigma F (sigma 28) factor of RNA polymerase [Transcription]
- fliB (STM1958): N-methylation of lysine residues in flagellin [Coenzyme transport and metabolism]
- fliD (STM1960): filament capping protein [Cell motility]
- fliS (STM1961): repressor of class 3a and 3b operons (RflA activity) [Cell motility]
- fliT (STM1962): putative export chaperone for FliD [Cell motility]
- fliE (STM1968): putative flagellar hook-basal body protein [Cell motility]
- fliF (STM1969): basal-body MS (membrane and supramembrane)-ring and collar protein [Cell motility]
- fliG (STM1970): flagellar biosynthesis protein [Cell motility]
- fliH (STM1971): flagellar biosynthesis protein [Cell motility]
- fliI (STM1972): flagellum-specific ATP synthase [Cell motility]
- fliJ (STM1973): flagellar FliJ protein [Cell motility]
- fliK (STM1974): flagellar hook-length control protein [Cell motility]
- fliL (STM1975): flagellar biosynthesis [Cell motility]
- fliM (STM1976): flagellar biosynthesis protein [Cell motility]
- fliN (STM1977): flagellar biosynthesis protein [Cell motility]
- fliO (STM1978): flagellar biosynthesis protein [Cell motility]
- fliP (STM1979): flagellar biosynthesis protein [Cell motility]
- fliQ (STM1980): flagellar biosynthesis protein [Cell motility]
- fliR (STM1981): putative flagellar biosynthetic protein [Cell motility]

iModulon: flhD;flhC iModulon
Regulator: flhD;flhC
Category: Uncharacterized
Overlap with the known regulon: precision 43%, recall 87%
